iModulon: SG_ymcE iModulon
Species: Escherichia coli K-12 MG1655
Database: iModulonDB, dataset precise815
Category: Unknown
Method: independent component analysis of an RNA expression compendium
Expression variance explained: 0.44%

Member genes:
- ymcE (b0991): protein YmcE [Function unknown]
- pyrL (b4246): pyrBI operon leader peptide [Nucleotide transport and metabolism]
